Organism: Gallus gallus
Source: Gene Ontology annotations
Aspect: biological process
Evidence codes: IEA electronic annotation

Genes annotated directly: involved in, IEA (16):
- A0A8V0ZHX9
- A0A8V0ZLT6
- A0A8V1A6N8
- DRD2 (dopamine receptor D2)
- DRD4 (dopamine receptor D4)
- NMUR2 (neuromedin U receptor 2)
- OC90 (otoconin 90)
- PLA2G10 (phospholipase A2 group X)
- PLA2G10L (phospholipase A2 group X like)
- PLA2G12A (phospholipase A2 group XIIA)
- PLA2G12B (phospholipase A2 group XIIB)
- PLA2G2A (phospholipase A2 group IIA)
- PLA2G2E (phospholipase A2 group IIE)
- PLA2G4A (phospholipase A2 group IVA)
- PLA2G5 (phospholipase A2 group V)
- PROCA1 (protein interacting with cyclin A1)

GO term: arachidonate secretion
The controlled release of arachidonic acid from a cell or a tissue.
Identifier: GO:0050482
Synonyms: arachidonic acid secretion
Parent terms: is a icosanoid secretion; is a arachidonate transport
